Female steroid hormones in cardiomyocyte energy metabolism
Homo sapiens, Harmonizome dataset WikiPathways Pathways 2024

Link: https://www.wikipathways.org/pathways/WP5318.html
Set type: pathway
Association: protein-pathway associations from curated pathways
Measurement: association by literature curation

Genes (14):
SLC2A4, SOD2, STK11, APOB, ESR1, AKT2, HADHB, ACADM, ACLY, NOS3, ESRRA, PPARA, MTTP, PPARGC1B
